microRNA set: regulation of response to endoplasmic reticulum stress (GO:1905897)
Species: Homo sapiens
Database: miEAA, GO Annotations indirect mature

microRNAs (14):
hsa-miR-519d-5p, hsa-miR-1226-3p, hsa-miR-6796-3p, hsa-miR-215-5p, hsa-miR-26b-5p, hsa-miR-5695, hsa-miR-615-3p, hsa-miR-515-5p, hsa-miR-335-5p, hsa-miR-519e-5p, hsa-miR-205-3p, hsa-miR-1256, hsa-miR-192-5p, hsa-miR-124-3p
